hereditary nonpolyposis colorectal cancer type 4
Danio rerio, Alliance of Genome Resources disease annotations

A Lynch syndrome that has material basis in heterozygous mutation in the PMS2 gene on chromosome 7p22.

Identifier: DOID:0070275
Synonyms: HNPCC4; LYNCH4; Lynch syndrome 4
Parent terms: is a Lynch syndrome
Evidence codes: IEA electronic annotation

Associated genes (1):
- pms2 (PMS1 homolog 2, mismatch repair system component): implicated via orthology, IEA based on PMS2 (Hsa)
